Endothelial cells, Bladder
Mus musculus, singleCellBase

Subtypes: Umbrella cell; Basal cell
Papers: Single-cell transcriptomics of 20 Mouse organs creates a Tabula Muris
Tissue: Bladder

Markers, PMID 30283141 (4):
- Grhl3 (grainyhead like transcription factor 3)
- Pecam1 (platelet/endothelial cell adhesion molecule 1)
- Upk1b (uroplakin 1B)
- Upk3a (uroplakin 3A)

Markers, PMID 30283141 (3):
- Krt5 (keratin 5)
- Krt14 (keratin 14)
- Pecam1 (platelet/endothelial cell adhesion molecule 1)
